microRNA set: TSPAN12
Species: Homo sapiens
Database: miEAA, miRTarBase mature

microRNAs (15):
- hsa-miR-132-3p
- hsa-miR-140-5p
- hsa-miR-196a-5p
- hsa-miR-212-3p
- hsa-miR-1305
- hsa-miR-4698
- hsa-miR-4460
- hsa-miR-6718-5p
- hsa-miR-607
- hsa-miR-26b-5p
- hsa-miR-101-3p
- hsa-miR-4727-3p
- hsa-miR-203b-5p
- hsa-miR-5692a
- hsa-miR-8063
